Relations of Homo sapiens TMEM132E in curated interaction databases, through Pathway Commons

TMEM132E interacts with C1orf54 (BioGRID) [PMID 33961781]; TMPRSS4 (BioGRID) [PMID 34709727].